# nuclear estrogen receptor binding

Organism: Gallus gallus
Source: Gene Ontology annotations
Aspect: molecular function
Evidence codes: IBA biological aspect of ancestor; IEA electronic annotation; IPI physical interaction

Binding to a nuclear estrogen receptor.

Genes annotated directly (3):
- DCAF1 (DDB1 and CUL4 associated factor 1): enables, IBA; IEA
- HSP90AA1 (heat shock protein 90 alpha family class A member 1): enables, IPI with UniProtKB:E5L8C9 PMID:8832390; IPI with ESR1 PMID:8832390
- NRIP1 (nuclear receptor interacting protein 1): enables, IBA; IEA

Genes annotated directly: enables, IEA (17):
- LATS1 (large tumor suppressor kinase 1)
- CNOT1 (CCR4-NOT transcription complex subunit 1)
- MED1 (mediator complex subunit 1)
- ZNF366 (zinc finger protein 366)
- TAF10 (TATA-box binding protein associated factor 10)
- CTNNB1 (catenin beta 1)
- ARID5A (AT rich interactive domain 5A (MRF1-like))
- DDX54 (DEAD-box helicase 54)
- WBP2 (WW domain binding protein 2)
- NKX3-1 (NK3 homeobox 1)
- MMS19 (MMS19 homolog, cytosolic iron-sulfur assembly component)
- DCAF13 (DDB1 and CUL4 associated factor 13)
- STRN (striatin)
- ESR1 (estrogen receptor 1)
- LCOR (ligand dependent nuclear receptor corepressor)
- PPARGC1B (PPARG coactivator 1 beta)
- TRIP4 (thyroid hormone receptor interactor 4)

Identifier: GO:0030331
Parent terms: is a nuclear receptor binding
